# HP_MALE_SEXUAL_DYSFUNCTION

Organism: Homo sapiens
Source: MSigDB 2026.2.Hs, Human Phenotype Ontology

Male sexual dysfunction. A problem occurring during any phase of the male sexual response cycle that prevents the individual from experiencing satisfaction from the sexual activity [PMID:29532805]

Members (101):
COQ2, SEMA3A, PODXL, PIK3CA, HLA-DQB1, SMARCB1, PROKR2, PIGA, AKT1, HFE, XPR1, TRAF7, SMO, SPRY4, HESX1, GNRH1, LMNB1, PINK1, CMPK2, TERT, TTR, NDP, CDKN2B, KISS1R, SLC40A1,
GPR101, FGF8, ATXN8, CDH23, DCC, PRKN, DUSP6, PROK2, LRRK2, HCRT, JAM2, RTN2, CD4, SACS, CTSH, GUCY1A1, CHD7, DNAJC6, UBAP1, GNRHR, WDR11, GALC, HJV, RRP12, SYNJ1,
ZNF365, EMX2, UCHL1, FMR1, SUFU, NF2, HAMP, HLA-DRB1, BMP2, SNCA, HEXB, HBB, FLRT3, ANOS1, NDNF, MEN1, NR0B1, AIP, FGFR1, PDGFRB, IL17RD, ATXN8OS, IRF4, BAP1, CACNA1G,
TACR3, NAA60, PDGFB, BMP6, HS6ST1, HTRA2, SOX10, PARK7, KISS1, AR, CDKN1B, ABCD1, TNFSF4, FGF17, CCDC141, MYORG, P2RY11, VPS13C, TAC3, MOG, FEZF1, NHLH2, NSMF, TFR2, SLC20A2,
SMARCE1

Exact source: HP:0040307
